Organism: Caenorhabditis elegans
Source: Alliance of Genome Resources disease annotations
Evidence codes: IEA electronic annotation

Associated genes (1):
- pdhk-2 (putative): implicated via orthology, IEA based on PDK3 (Hsa)

Disease: Charcot-Marie-Tooth disease X-linked dominant 6
A Charcot-Marie-Tooth disease X-linked that has material basis in mutation in the PDK3 gene on chromosome Xp22.
Identifier: DOID:0110207
Synonyms: CHARCOT-MARIE-TOOTH NEUROPATHY, X-LINKED DOMINANT, 6; CMT6X; CMTX6; X-linked Charcot-Marie-Tooth disease type 6
Parent terms: is a Charcot-Marie-Tooth disease type X; is a X-linked dominant disease
